intermediate part of r1B
Mus musculus, Enrichr library Allen Brain Atlas

Set type: genes expressed above or below the brain average in a brain structure
Resource: http://www.brain-map.org/

Up-regulated or higher (301):
Abraxas2, Adamts2, Agtr2, Aktip, Aldh1a1, Aldh1l1, Amtn, Ankk1, Ankrd17, Ankrd34b, Anxa4, Ap1m2, Armcx6, Asb1, Asb14, Aspscr1, Atp8b1, B3gat3, Barhl1, Batf, Bbs4, Bbs5, Bche, Bcl2, C11ORF94,
C12ORF65, C4ORF19, C9ORF135, Camp, Capza1, Carhsp1, Casp14, Casp9, Ccdc158, Ccdc51, Ccl28, Cd3g, Cd83, Cdc6, Cdv3, Cgref1, Chic2, Chrac1, Chrna4, Chrna5, Chrnb3, Cideb, Clcn5, Cldn22, Clec5a,
Clrn3, Copg2, Cox18, Cpeb2, Crebl2, Crip3, Crybg2, Cstb, Dbx1, Dcp2, Ddc, Ddx47, Dennd1b, Dennd2c, Dgcr2, Dipk1a, Disp1, Dock11, Dok7, Dtd1, E4f1, Edn3, Eef1e1, Egflam, Ehf,
Eif3f, Eml2, Emx2, En1, Ephb1, Ergic2, Esyt1, Exd1, Exosc4, Eya3, Fa2h, Fam81b, Fancm, Fastkd1, Fchsd2, Fen1, Ffar3, Fkbp11, Fndc8, Foxa1, Frmd4b, Frmd8, Fsip2, Fyttd1, Gatm,
Gfus, Gjb1, Gjb3, Glb1, Glra1, Glra4, Gpc5, Gpr37, Grb10, Gsdmd, Gsdme, Gstm1, Gtf2a1l, Gtf3c6, Gucy2c, Hao1, Hcrtr1, Hectd3, Hexd, Hpf1, Iars2, Ifng, Igsf10, Il20ra, Il22ra1,
Il27ra, Impg1, Insig1, Irx4, Itpkc, Kcnj1, Kdm2b, Klf1, Klhl1, Krt4, Lbh, Leo1, Lix1, Llgl1, Lrrc27, Lrrc3b, Lrrc69, Lrsam1, Lsm5, Lss, Lypd6, Lypd6b, Maoa, Maob, Mif,
Mitd1, Mmp12, Mmp13, MMP23B, Mobp, Mrpl18, Mrpl19, Mrpl22, Mthfd1l, Mto1, Mtrr, Myl2, Nanos3, Nap1l4, Napsa, Ndor1, Ndufab1, Nhlh2, Nit2, Noc3l, Nox3, Npas1, Npnt, Nsmaf, Ntn1,
Ntsr1, Nyx, Oat, Odf4, Or4q3, Or52l1, Osgin2, P2rx5, Pafah1b3, Pals1, Panx1, Paqr5, Pax7, Pcdhb16, Pde6b, Pdilt, Pgghg, Phospho2, Phox2a, Plcxd3, Plekhg3, Plekhh1, Plin3, Plxna1, Pms1,
Ppef1, Ppil3, Prdx2, Prkg2, Prr18, Ptger2, Ptpru, Tns1, Qdpr, Rab33b, Ranbp1, Rap2c, Rbpj, Rd3, Reg3a, Retsat, Rfk, Rida, Rnd1, Rnf111, Rnf220, Rpl12, Rraga, S100a9, Sc5d,
Sec24a, Sgo1, Sh2d1b1, Shkbp1, Slc10a2, Slc10a4, Slc18a2, Slc18a3, Slc23a3, Slc25a15, Slc35f4, Slc35h1, Slc36a4, Sat2, Slc39a14, Slc40a1, Slc4a9, Slc6a2, Slc6a3, Slc6a4, Slc9d1, Smyd5, Sncg, Spdef, Spem1,
Spmap2, Spsb2, Srprb, Stat2, Stk40, Styxl2, Sun3, Surf2, Sv2c, Taf5, Teddm1a, Tff3, Tgfbr2, Tgif1, Timcc, Tmem190, Tmem192, Tmem207, Tmem209, Tmem65, Tmigd1, Tmprss12, Tnfsf14, Tonsl, Tph2,
Traf7, Trim40, Trim7, Tshr, Ttc23l, Ttc9c, Ttf2, Tubgcp3, Unc5cl, Upf2, Usp39, Usp8, Uspl1, Uts2r, Vav2, Vegfd, Vipr2, Vsx2, Wnt2, Yars1, Yipf2, Zbtb5, Zcrb1, Zdhhc12, Zfp14,
ZNF384

Down-regulated or lower (300):
Cnot8, Tmem221, Ccdc7a, Gmeb2, Bmp2, Axin2, Ankrd2, Barx1, Pan3, Wipf1, Irf5, E2f5, Ttc29, Antxrl, C19ORF67, Slc22a6, Pebp4, Fezf2, Ptges3l, Fam162b, Plekhg5, Bahcc1, ZNF7, Nkd1, Sec61a1,
Fermt1, Slc17a3, Fkbp10, Hs1bp3, Esm1, Mylip, Retn, Polq, Ucma, Reg3g, Cst5, Pla2g2f, Usp36, Ctdsp1, Gabrd, Slc17a4, Ninj2, Xirp1, Creb1, Mov10, Ksr1, Ano7, Exoc5, Aqp2, Cox7a1,
Foxi3, Glipr2, Hivep2, Fgd2, Elmo3, Plcb2, Habp2, Prdx6, Gpr146, Isx, Rest, Slc68a1, Hes1, Vash1, Pglyrp3, Acap2, Hacd4, Rab3d, Vsig10l, Cinp, Ryr1, Carm1, Dbx2, Sec63, Cd300lb,
Gpr151, Zbtb37, Mdfic, Kcnip2, Gpr15, C4ORF47, Myh4, Fbxo6, Reln, Zbtb22, Kmo, Snta1, Nmur2, Mafb, Tnrc18, Dbf4, Nr4a3, Mid1, Armc10, Scnn1a, Cimap1c, Usp28, Lpar5, Egfr, Rtn4rl1,
Cnksr1, Bcor, Islr2, Krt79, Zfp182, Acot8, Adam29, Mid1ip1, Or5ar1, Phkg1, Ets2, C16ORF95, Mthfs, Mki67, Cnn2, Calb1, Unk, Ccdc182, Cblc, Pcdhga11, Ticam1, Tmem82, Yap1, Ppp1r3a, Adam20,
Shank3, UGT2B7, C11ORF84, Plxnc1, Shb, Ndufb11, Rdh5, Ccng1, Sack1a, Txndc2, Atad2, Trp73, Lpcat3, Coq4, Dennd4c, Mocos, Kcnk18, Nadk, Rorb, Fmn1, Necap2, Fbxo36, Klhl10, Slc7a11, Gkn2,
Ppat, Fbn2, B3gnt2, Slurp1, Arl4a, Klf5, Hoxb3, Wnk4, Hoxc12, Nhlrc3, Cnfn, Hlf, Tbl1x, Polr1g, Prf1, Gja8, Hes5, Xrcc1, Syt10, Tmem42, Kptn, Slc30a1, Slc14a2, Foxl1, Acap3,
Tmem229a, Etv4, Rnpc3, Npy, Tcof1, Ift27, Il2rb, Sned1, Plk5, Dlgap1, Sult1b1, Trat1, Dnajc16, Atp1b4, Unc5c, Plin1, Hoxd13, Gsc2, Cysltr2, CYP21A2, Il21r, Aqr, Ankmy2, Grtp1, B3galt2,
Icam5, Dytn, Prex2, Prrc1, Insrr, Lrrc25, Slc66a1, Hk2, Col4a3, Pcdhgb2, UGT2B10, Ccl2, P3h3, Tsga10ip, Hscb, Fhit, Tmt1b, Vax1, Dsc3, Pigm, Artn, Clec4a2, Prg2, Rem2, Kctd16,
Fbxo8, Gsc, Rspo4, Nrtn, Arid5a, Sec24c, Pcdhgb5, Rasal3, C6ORF15, Rfc3, Xkr8, Bnc1, Serpinb9, ZNF565, Zfp865, Cpped1, Slc16a7, Spam1, Fli1, Rp1l1, Wnt10a, Slc17a7, Cpa3, Hspa1l, Islr,
Fras1, Armc7, Spata24, Zdhhc6, Dusp6, Acvr1c, Rmnd5b, Tmem114, Sim1, TTC30A, Slc33a2, Abhd12b, Ubxn2a, Ticam2, Gng10, Psmd8, Ivns1abp, Mctp1, Tctn2, Il17re, Prelid2, Ramp1, Limk1, L3mbtl3, Ercc8,
Cradd, Adgrg6, Muc15, Fer1l5, Ccdc122, Lhx2, Polk, SERPINA1, Fam110d, Calhm5, Cldn19, SAA2-SAA4, Clic5, C11ORF96, Tbx10, Klk12, Serpinc1, Slc5a9, Adamts15, Kcng3, Gpx6, Slc37a1, Acadvl, Nek11, Trps1
